RP11-395B7.7
Homo sapiens, miEAA, NPInter mature

microRNAs (16):
- hsa-miR-369-3p
- hsa-miR-186-3p
- hsa-miR-485-3p
- hsa-miR-488-3p
- hsa-miR-34c-5p
- hsa-miR-452-3p
- hsa-miR-106a-3p
- hsa-miR-539-3p
- hsa-miR-615-3p
- hsa-miR-182-3p
- hsa-miR-1298-5p
- hsa-miR-497-3p
- hsa-miR-532-3p
- hsa-miR-299-3p
- hsa-miR-216a-3p
- hsa-miR-3139
